GO term: maintenance of rDNA
Species: Arabidopsis thaliana
Database: Gene Ontology annotations
Description: Any process involved in sustaining the fidelity and copy number of rDNA repeats.
Identifier: GO:0043007
Synonyms: rDNA maintenance; ribosomal DNA maintenance
Parent terms: is a maintenance of DNA repeat elements
Aspect: biological process
Evidence codes: IGI genetic interaction; IMP mutant phenotype

Genes annotated directly (3):
- AT1G79950 (RAD3-like DNA-binding helicase protein): acts upstream of or within, IGI with AT1G08390 PMID:27760121 | involved in, IMP PMID:27760121
- AT1G08390 (recQ-mediated instability-like protein): acts upstream of or within, IGI with AT1G79950 PMID:27760121
- ATRX (P-loop containing nucleoside triphosphate hydrolases superfamily protein): acts upstream of or within, IMP PMID:28684426
